Organism: Homo sapiens
Source: miEAA, NPInter mature

microRNAs (88):
hsa-miR-7-1-3p, hsa-miR-501-3p, hsa-miR-548b-3p, hsa-miR-514b-3p, hsa-miR-4289, hsa-miR-518b, hsa-miR-140-3p, hsa-miR-4325, hsa-miR-589-3p, hsa-miR-33a-3p, hsa-miR-493-3p, hsa-miR-199b-3p, hsa-miR-3164, hsa-miR-518d-3p, hsa-miR-150-3p, hsa-miR-124-3p, hsa-miR-3163, hsa-miR-548n, hsa-miR-548a-5p, hsa-miR-331-3p, hsa-miR-532-3p, hsa-miR-590-3p, hsa-miR-4275, hsa-miR-4308, hsa-miR-944,
hsa-miR-186-3p, hsa-miR-513c-5p, hsa-miR-518f-3p, hsa-miR-4282, hsa-miR-3133, hsa-miR-335-3p, hsa-miR-1224-3p, hsa-miR-340-3p, hsa-miR-4326, hsa-miR-548h-5p, hsa-miR-548i, hsa-miR-105-3p, hsa-miR-3132, hsa-miR-607, hsa-miR-432-3p, hsa-miR-3121-3p, hsa-miR-7-2-3p, hsa-miR-363-3p, hsa-miR-142-3p, hsa-miR-4272, hsa-miR-656-3p, hsa-miR-548j-5p, hsa-miR-891b, hsa-miR-3065-3p, hsa-miR-1305,
hsa-miR-633, hsa-miR-548w, hsa-miR-495-3p, hsa-miR-548d-3p, hsa-miR-216b-5p, hsa-miR-1290, hsa-miR-5590-3p, hsa-miR-302d-3p, hsa-miR-199a-3p, hsa-miR-595, hsa-miR-1260a, hsa-miR-597-5p, hsa-miR-802, hsa-miR-371a-3p, hsa-miR-548t-5p, hsa-miR-1204, hsa-miR-561-3p, hsa-miR-191-3p, hsa-miR-219a-1-3p, hsa-miR-1260b, hsa-miR-610, hsa-miR-1910-5p, hsa-miR-518a-3p, hsa-miR-548c-3p, hsa-miR-3145-3p,
hsa-miR-224-3p, hsa-miR-204-5p, hsa-miR-613, hsa-miR-181b-3p, hsa-miR-663b, hsa-miR-639, hsa-miR-4330, hsa-miR-188-3p, hsa-miR-1276, hsa-miR-4255, hsa-miR-518c-3p, hsa-miR-9-3p, hsa-miR-302b-3p

microRNA set: ZNF503
